# Tonsil (part 2 of 5)

Organism: Homo sapiens
Source: Enrichr library Jensen TISSUES
Set type: genes or proteins expressed in a tissue or cell type
Resource: http://tissues.jensenlab.org/

Genes, continued:
CSRP2, CST11, CST3, CST8, CST9, CSTA, CSTB, CSTF1, CSTF2, CSTF2T, CSTF3, CSTPP1, CT45A1, CT45A2, CT45A5, CT47A12, CT47A2, CT47B1, CT62, CT83, CTAG1B, CTAGE1, CTAGE4, CTAGE8, CTBP1,
CTBP2, CTBS, CTCF, CTDNEP1, CTDP1, CTDSP1, CTDSP2, CTDSPL2, CTF1, CTH, CTHRC1, CTIF, CTNNA1, CTNNA2, CTNNA3, CTNNB1, CTNNBL1, CTNND1, CTNND2, CTPS1, CTPS2, CTR9, CTSA, CTSB, CTSC,
CTSD, CTSE, CTSG, CTSH, CTSK, CTSL, CTSS, CTSV, CTSW, CTSZ, CTTN, CTTNBP2, CTTNBP2NL, CTXN1, CTXN2, CUBN, CUEDC1, CUEDC2, CUL1, CUL2, CUL3, CUL4B, CUL5, CUL7, CUTA,
CUTC, CUX1, CUX2, CWC22, CWC25, CWC27, CWF19L1, CWH43, CX3CL1, CX3CR1, CXADR, CXCL11, CXCL12, CXCL13, CXCL14, CXCL8, CXCL9, CXCR2, CXCR3, CXCR4, CXCR5, CXorf38, CXorf58, CXorf65, CXorf66,
CXXC1, CXXC5, CYB561, CYB561A3, CYB561D1, CYB5B, CYB5D1, CYB5D2, CYB5R1, CYB5R2, CYB5R3, CYB5R4, CYB5R5, CYBA, CYBB, CYBC1, CYBRD1, CYC1, CYCS, CYFIP1, CYFIP2, CYGB, CYLC1, CYLD, CYP17A1,
CYP1A1, CYP1B1, CYP20A1, CYP24A1, CYP26B1, CYP27A1, CYP2A13, CYP2A7, CYP2B6, CYP2C8, CYP2D6, CYP2E1, CYP2R1, CYP2U1, CYP39A1, CYP46A1, CYP4B1, CYP4F11, CYP4F12, CYP4F2, CYP4X1, CYP4Z1, CYP7B1, CYREN, CYRIA,
CYRIB, CYSLTR1, CYSLTR2, CYSRT1, CYSTM1, CYTH1, CYTH2, CYTH3, CYTIP, CYYR1, CZIB, D2HGDH, D3DNK7, D6REZ9, DAAM1, DAAM2, DAB1, DAB2, DACH1, DACH2, DACT1, DACT2, DAD1, DAG1, DAGLA,
DALRD3, DAND5, DAO, DAOA, DAP, DAP3, DAPK1, DAPK3, DAPL1, DAPP1, DARS1, DARS2, DAW1, DAZAP1, DAZAP2, DBF4, DBI, DBN1, DBNDD1, DBNDD2, DBNL, DBP, DBR1, DBT, DBX1,
DBX2, DCAF1, DCAF11, DCAF12, DCAF12L1, DCAF12L2, DCAF13, DCAF16, DCAF4, DCAF4L1, DCAF4L2, DCAF5, DCAF6, DCAF7, DCAF8, DCAF8L1, DCBLD1, DCBLD2, DCC, DCDC1, DCDC2, DCDC2C, DCHS1, DCHS2, DCK,
DCLK1, DCLK2, DCLK3, DCLRE1A, DCLRE1C, DCN, DCP1B, DCP2, DCPH1, DCPS, DCST1, DCTD, DCTN1, DCTN2, DCTN3, DCTN4, DCTN5, DCTN6, DCTPP1, DCUN1D2, DCUN1D3, DCUN1D4, DCUN1D5, DCXR, DDAH1,
DDAH2, DDB1, DDB2, DDC, DDHD1, DDHD2, DDI1, DDI2, DDIAS, DDIT3, DDIT4, DDN, DDO, DDOST, DDR1, DDRGK1, DDT, DDX1, DDX10, DDX17, DDX18, DDX19A, DDX19B, DDX20, DDX21,
DDX23, DDX24, DDX25, DDX27, DDX28, DDX39A, DDX3X, DDX3Y, DDX4, DDX41, DDX42, DDX43, DDX46, DDX47, DDX49, DDX5, DDX50, DDX51, DDX52, DDX53, DDX54, DDX55, DDX56, DDX59, DDX6,
DDX60, DDX60L, DEAF1, DECR1, DECR2, DEDD2, DEF6, DEF8, DEFA4, DEFB107B, DEFB108B, DEFB114, DEFB118, DEFB121, DEFB125, DEFB127, DEFB129, DEFB131A, DEFB133, DEFB134, DEGS1, DEK, DELE1, DEMA1, DENND10,
DENND1B, DENND1C, DENND2A, DENND2B, DENND2C, DENND2D, DENND4B, DENND4C, DENND5A, DENND5B, DENND6B, DENR, DEPDC1, DEPDC1B, DEPDC4, DEPDC7, DEPP1, DEPTOR, DERL1, DERL2, DERL3, DESI1, DET1, DEUP1, DEXI,
DFFA, DFFB, DGAT2L6, DGCR2, DGCR6, DGCR6L, DGCR8, DGKA, DGKD, DGKE, DGKH, DGKZ, DGLUCY, DGUOK, DHAS1, DHCR7, DHDDS, DHDH, DHFR, DHFR2, DHH, DHODH, DHPS, DHRS1, DHRS11,
DHRS12, DHRS3, DHRS4, DHRS7, DHRS7B, DHRS7C, DHRS9, DHRSX, DHTKD1, DHX15, DHX16, DHX29, DHX30, DHX32, DHX36, DHX37, DHX38, DHX40, DHX57, DHX58, DHX8, DHX9, DIABLO, DIAPH1, DIAPH2,
DIAPH3, DICER1, DIDO1, DIMT1, DIP2B, DIP2C, DIP2C-AS1, DIPK1A, DIPK1C, DIPK2A, DIPK2B, DIRAS1, DIRAS2, DIRAS3, DIRC1, DIS3, DIS3L, DIS3L2, DISC1, DISP2, DISP3, DKC1, DKFZP666M039, DKFZP779J2370, DKK1,
DKK2, DKK3, DLAT, DLD, DLEC1, DLEU1, DLG1, DLG2, DLG4, DLGAP1, DLGAP2, DLGAP4, DLGAP5, DLK2, DLL3, DLL4, DLST, DLX2, DLX3, DLX4, DLX5, DLX6, DMAC1, DMAC2, DMAC2L,
DMAP1, DMBX1, DMC1, DMD, DMGDH, DMKN, DMP1, DMRT2, DMRT3, DMRTA1, DMRTA2, DMRTB1, DMRTC2, DMTF1, DMTN, DMWD, DMXL1, DMXL2, DNA2, DNAAF1, DNAAF10, DNAAF2, DNAAF5, DNAAF6, DNAH1,
DNAH10, DNAH14, DNAH17, DNAH3, DNAH6, DNAH7, DNAH8, DNAI1, DNAI3, DNAI4, DNAJA1, DNAJA2, DNAJA3, DNAJA4, DNAJB1, DNAJB11, DNAJB12, DNAJB14, DNAJB2, DNAJB4, DNAJB5, DNAJB6, DNAJB7, DNAJB9, DNAJC1,
DNAJC10, DNAJC12, DNAJC13, DNAJC14, DNAJC15, DNAJC16, DNAJC17, DNAJC18, DNAJC19, DNAJC2, DNAJC21, DNAJC24, DNAJC25, DNAJC27, DNAJC28, DNAJC3, DNAJC4, DNAJC5, DNAJC6, DNAJC7, DNAJC8, DNAJC9, DNAL1, DNAL4, DNASE1,
DNASE1L2, DNASE1L3, DNASE2, DNHD1, DNM1, DNM1L, DNM2, DNMBP, DNMT1, DNMT3A, DNMT3B, DNMT3L, DNPEP, DNPH1, DNTT, DNTTIP1, DNTTIP2, DOCK1, DOCK11, DOCK2, DOCK3, DOCK5, DOCK6, DOCK7, DOCK8,
DOCK8-AS1, DOCK9, DOHH, DOK1, DOK2, DOK3, DOK4, DOK5, DOK6, DOK7, DOLPP1, DOP1A, DOP1B, DPAGT1, DPEP1, DPEP2, DPF2, DPH1, DPH2, DPH3, DPH5, DPH7, DPM1, DPM2, DPM3,
DPP10, DPP7, DPP8, DPP9, DPPA2, DPPA3, DPPA4, DPPA5, DPRX, DPY19L1, DPY19L3, DPY19L4, DPY30, DPYD, DPYSL2, DPYSL3, DPYSL4, DQX1, DR1, DRAM1, DRAM2, DRAP1, DRAXIN, DRC1, DRC10,
DRC11, DRC12, DRC2, DRC3, DRC4, DRC5, DRC7, DRC8, DRC9, DRD1, DRD2, DRD5, DRG1, DRG2, DRICH1, DSC1, DSC2, DSC3, DSCAML1, DSCC1, DSCR4, DSCR8, DSE, DSEL, DSG1,
DSG2, DSG3, DSG4, DSN1, DSP, DSPP, DST, DSTN, DSTYK, DTD2, DTHD1, DTL, DTNB, DTNBP1, DTWD1, DTWD2, DTX1, DTX3, DTX3L, DTX4, DTYMK, DUOX1, DUOX2, DUOXA1, DUOXA2,
DUS1L, DUS2, DUS3L, DUS4L, DUSP1, DUSP10, DUSP11, DUSP12, DUSP13B, DUSP14, DUSP15, DUSP16, DUSP18, DUSP19, DUSP22, DUSP23, DUSP26, DUSP28, DUSP29, DUSP3, DUSP6, DUSP8, DUT, DUXB, DVL1,
DVL2, DVL3, DXO, DYDC1, DYDC2, DYM, DYNC1H1, DYNC1I1, DYNC1I2, DYNC1LI1, DYNC1LI2, DYNC2H1, DYNC2I1, DYNC2I2, DYNLL1, DYNLRB1, DYNLRB2, DYNLT1, DYNLT2, DYNLT2B, DYNLT3, DYRK1A, DYRK1B, DYRK2, DYRK3,
DYRK4, DYSF, DZANK1, DZIP1, DZIP1L, DZIP3, E2F1, E2F2, E2F4, E7EMW9, E7EN36, E7ENT1, E7ENX8, E7EP86, E7EPV4, E7EQL1, E9PJI5, EAF1, EAF2, EAPP, EARS2, EBAG9, EBF2, EBI3, EBNA1BP2,
EBP, EBPL, ECD, ECE1, ECE2, ECH1, ECHDC1, ECHDC3, ECHS1, ECI1, ECI2, ECM1, ECM2, ECPAS, ECSIT, ECT2L, EDA, EDA2R, EDAR, EDARADD, EDC3, EDC4, EDDM3A, EDDM3B, EDEM1,
EDEM2, EDEM3, EDF1, EDIL3, EDN1, EDN2, EDN3, EDNRA, EDNRB, EDRF1, EEA1, EED, EEF1A1, EEF1A2, EEF1AKMT1, EEF1AKMT2, EEF1AKMT3, EEF1B2, EEF1D, EEF1E1, EEF2, EEF2K, EEF2KMT, EEFSEC, EEIG1,
EEIG2, EFCAB10, EFCAB12, EFCAB13, EFCAB14, EFCAB3, EFCAB5, EFCAB6, EFCAB7, EFCAB8, EFCAB9, EFCC1, EFHC1, EFHD1, EFHD2, EFL1, EFNA1, EFNA2, EFNA4, EFNA5, EFNB1, EFNB2, EFR3A, EFR3B, EFS,
EFTUD2, EGF, EGFL7, EGFL8, EGFLAM, EGFR, EGLN1, EGLN3, EGR1, EGR3, EGR4, EHBP1, EHBP1L1, EHD1, EHD2, EHD3, EHD4, EHF, EHHADH, EI24, EID2, EID2B, EIF1, EIF1AD, EIF1AX,
EIF1AY, EIF1B, EIF2A, EIF2AK1, EIF2AK2, EIF2AK3, EIF2AK4, EIF2B1, EIF2B2, EIF2B3, EIF2B4, EIF2B5, EIF2D, EIF2S1, EIF2S2, EIF2S3, EIF2S3B, EIF3A, EIF3B, EIF3C, EIF3CL, EIF3D, EIF3E, EIF3F, EIF3G,
EIF3H, EIF3I, EIF3J, EIF3K, EIF3L, EIF3M, EIF4A1, EIF4A2, EIF4A3, EIF4B, EIF4E, EIF4E2, EIF4EBP1, EIF4EBP2, EIF4EBP3, EIF4ENIF1, EIF4G1, EIF4G2, EIF4G3, EIF4H, EIF5, EIF5A, EIF5A2, EIF5B, EIF6,
EIPR1, ELAC1, ELAC2, ELAVL1, ELAVL3, ELF1, ELF2, ELF3, ELF4, ELK1, ELK3, ELK4, ELL, ELL2, ELL3, ELMO1, ELMO2, ELMO3, ELMOD1, ELMOD2, ELMOD3, ELOA, ELOA2, ELOA3BP, ELOA3P,
ELOB, ELOC, ELOF1, ELOVL1, ELOVL2, ELOVL5, ELOVL6, ELP2, ELP3, ELP4, ELP5, ELSPBP1, EMC1, EMC10, EMC2, EMC3, EMC6, EMC7, EMC8, EMCN, EMD, EME1, EME2, EMILIN2, EMILIN3,
EML1, EML2, EML4, EML5, EML6, EMP1, EMP2, EMP3, EMSY, EMX1, EMX2, EN1, EN2, ENAH, ENC1, ENDOD1, ENDOG, ENDOU, ENGASE, ENHO, ENKD1, ENO1, ENO2, ENO3, ENO4,
ENOPH1, ENOSF1, ENOX1, ENOX2, ENPEP, ENPP2, ENPP4, ENPP5, ENSA, ENTHD1, ENTPD1, ENTPD2, ENTPD4, ENTPD5, ENTPD6, ENTPD8, ENTR1, ENTREP1, ENTREP2, ENTREP3, ENY2, EOGT, EOLA1, EOMES, EP300,
EP400, EPAS1, EPB41L1, EPB41L2, EPB41L3, EPB41L4A, EPB41L4B, EPB41L5, EPC2, EPCAM, EPCIP, EPG5, EPGN, EPHA1, EPHA10, EPHA2, EPHA3, EPHA4, EPHA6, EPHA7, EPHA8, EPHB2, EPHB3, EPHB4, EPHX1,
EPHX2, EPHX3, EPHX4, EPM2AIP1, EPN1, EPN3, EPO, EPOP, EPRS1, EPS15, EPS15L1, EPS8, EPS8L1, EPS8L2, EPSTI1, EPX, EPYC, ERAL1, ERAP1, ERAP2, ERBB2, ERBB3, ERBB4, ERBIN, ERC1,
ERC2, ERCC1, ERCC2, ERCC3, ERCC4, ERCC5, ERCC6L, ERCC6L2, EREG, ERF, ERG, ERG28, ERGIC1, ERGIC2, ERGIC3, ERH, ERI1, ERI2, ERI3, ERICH2, ERICH4, ERICH5, ERICH6B, ERLEC1, ERLIN1,
ERLIN2, ERMAP, ERMN, ERMP1, ERN1, ERN2, ERO1A, ERO1B, ERP29, ERP44, ERRFI1, ERV3-1, ESAM, ESCO1, ESCO2, ESD, ESF1, ESPL1, ESPN, ESPNL, ESR1, ESR2, ESRP1, ESRP2, ESRRA,
ESS2, ESYT1, ESYT2, ESYT3, ETAA1, ETF1, ETFA, ETFB, ETFDH, ETFRF1, ETHE1, ETNK1, ETNK2, ETNPPL, ETS1, ETV3, ETV4, ETV5, ETV7, EVA1A, EVA1B, EVA1C, EVC, EVC2, EVI2A,
EVI2B, EVI5, EVI5L, EVL, EVPL, EVX2, EWSR1, EXD1, EXD2, EXD3, EXO5, EXOC1, EXOC2, EXOC3, EXOC3-AS1, EXOC3L1, EXOC3L2, EXOC3L4, EXOC4, EXOC5, EXOC6, EXOC6B, EXOC7, EXOC8, EXOG,
EXOSC1, EXOSC10, EXOSC2, EXOSC3, EXOSC4, EXOSC5, EXOSC7, EXOSC8, EXOSC9, EXT1, EXTL1, EXTL2, EXTL3, EYA2, EYA3, EYA4, EZH1, EZH2, EZHIP, EZR, F11R, F13B, F2, F2R, F2RL1,
F2Z313, F2Z352, F2Z353, F3, F5, F5H2M6, F5H5A5, F5H7K9, F5H898, F6X152, F7, F8, F8A1, F8A2, F8WER4, FA2H, FAABTP, FAAH, FAAH2, FAAP100, FAAP20, FAAP24, FABP12, FABP5, FABP6,
FADD, FADS1, FADS2, FADS3, FADS6, FAF1, FAF2, FAH, FAHD2A, FAHD2B, FAIM, FAM107A, FAM107B, FAM110A, FAM110B, FAM110C, FAM110D, FAM111A, FAM111B, FAM114A1, FAM114A2, FAM117A, FAM117B, FAM120A, FAM120AOS,
FAM120B, FAM120C, FAM131A, FAM131B, FAM131C, FAM133A, FAM135A, FAM135B, FAM13A, FAM13B, FAM13C, FAM149A, FAM149B1, FAM151A, FAM151B, FAM153A, FAM153B, FAM153CP, FAM156A, FAM161A, FAM161B, FAM162A, FAM162B, FAM163A, FAM167A,
FAM167A-AS1, FAM167B, FAM168B, FAM169BP, FAM170A, FAM170B, FAM171A1, FAM171A2, FAM171B, FAM174A, FAM174B, FAM174C, FAM177A1, FAM180A, FAM180B, FAM181A, FAM182B, FAM184A, FAM184B, FAM185A, FAM186A, FAM186B, FAM187B, FAM193A, FAM193B,
FAM194C, FAM199X, FAM204A, FAM209A, FAM20B, FAM216A, FAM216B, FAM217A, FAM217B, FAM219A, FAM219B, FAM21D, FAM221A, FAM221B, FAM222A, FAM222B, FAM227A, FAM227B, FAM228B, FAM229B, FAM234B, FAM241A, FAM241B, FAM24A, FAM24B,
FAM25G, FAM27B, FAM27C, FAM32A, FAM3A, FAM3B, FAM3C, FAM3D, FAM43B, FAM47B, FAM47E, FAM50A, FAM53A, FAM53B, FAM53C, FAM76A, FAM78A, FAM78B, FAM81A, FAM81B, FAM86B1, FAM86B2, FAM89A, FAM89B, FAM8A1,
FAM91A1, FAM9A, FAM9B, FAN1, FANCB, FANCC, FANCD2, FANCE, FANCG, FANCI, FANCL, FANK1, FAR1, FAR2, FARP2, FARS2, FARSA, FARSB, FAS, FASLG, FASN, FASTK, FASTKD1, FASTKD3, FASTKD4,
FASTKD5, FAT1, FAT2, FAT3, FAT4, FAU, FAXC, FAXDC2, FBF1, FBH1, FBL, FBLN1, FBLN2, FBLN7, FBN3, FBP1, FBP2, FBRS, FBRSL1, FBXL12, FBXL13, FBXL14, FBXL16, FBXL17, FBXL20,
FBXL22, FBXL3, FBXL4, FBXL5, FBXL7, FBXL8, FBXL9P, FBXO11, FBXO16, FBXO24, FBXO27, FBXO31, FBXO33, FBXO34, FBXO38, FBXO42, FBXO43, FBXO44, FBXO45, FBXO46, FBXO5, FBXO6, FBXO7, FBXO8, FBXO9,
FBXW10, FBXW10B, FBXW11, FBXW7, FBXW8, FBXW9, FCAR, FCER1A, FCER1G, FCER2, FCF1, FCGR2A, FCGR2B, FCGRT, FCHO1, FCHO2, FCHSD1, FCHSD2, FCMR, FCN1, FCRL1, FCRL2, FCRL3, FCRL5, FCRLA,
FCRLB, FCSK, FDCSP, FDFT1, FDPS, FDX1, FDXR, FECH, FEM1A, FEM1B, FEM1C, FEN1, FER, FER1L6, FERD3L, FERMT1, FERMT2, FERMT3, FERRY3, FES, FETUB, FEZ1, FEZ2, FFAR3, FFAR4,
FGB, FGD1, FGD3, FGD4, FGD5, FGD6, FGF1, FGF10, FGF13, FGF17, FGF18, FGF19, FGF21, FGF3, FGF4, FGF5, FGF7, FGF9, FGFBP1, FGFBP2, FGFR1, FGFR1OP2, FGFR2, FGFR3, FGFR4,
FGFRL1, FGGY, FGL1, FGL2, FGR, FH, FHAD1, FHDC1, FHIP1A, FHIP1B, FHIP2A, FHIP2B, FHIT, FHL1, FHL2, FHL3, FHL5, FHOD1, FHOD3, FIBCD1, FIBIN, FIBP, FICD, FIG4, FIGN,
FIGNL1, FILIP1, FILIP1L, FIMP1, FIP1L1, FIRRM, FIS1, FITM1, FJX1, FKBP10, FKBP11, FKBP14, FKBP15, FKBP1A, FKBP1B, FKBP1C, FKBP2, FKBP3, FKBP4, FKBP5, FKBP7, FKBP8, FKBP9, FKSG49, FKTN,
FLACC1, FLAD1, FLCN, FLG, FLII, FLJ22184, FLNA, FLNB, FLNC, FLOT1, FLOT2, FLRT1, FLRT3, FLT3, FLT3LG, FLVCR1, FLVCR2, FLYWCH1, FLYWCH2, FMC1, FMN1, FMN2, FMNL1, FMNL2, FMNL3,
FMO1, FMO2, FMO3, FMO4, FMO5, FMOD, FMR1, FN1, FN3KRP, FNBP1, FNBP1L, FNBP4, FNDC1, FNDC11, FNDC3A, FNDC3B, FNDC4, FNDC5, FNDC7, FNDC9, FNIP1, FNIP2, FNTA, FOCAD, FOLR1,
FOLR2, FOLR3, FOS, FOSB, FOSL1, FOSL2, FOXA1, FOXA2, FOXA3, FOXC1, FOXD3, FOXD4, FOXD4L1, FOXD4L3, FOXD4L4, FOXD4L5, FOXD4L6, FOXF1, FOXH1, FOXJ1, FOXJ2, FOXJ3, FOXK2, FOXM1, FOXN1,
FOXN3, FOXN4, FOXO1, FOXO3, FOXO4, FOXP1, FOXP2, FOXP3, FOXP4, FOXQ1, FOXRED1, FOXRED2, FOXS1, FPGS, FPR1, FRA10AC1, FRAS1, FRAT1, FRAT2, FREM2, FRG1, FRG2, FRG2B, FRG2C, FRK,
FRMD1, FRMD3, FRMD4A, FRMD4B, FRMD5, FRMD6, FRMD8, FRMPD1, FRMPD2, FRMPD4, FRRS1, FRS3, FRY, FRYL, FRZB, FSAF1, FSCB, FSCN1, FSD1, FSD1L, FSD2, FSIP1, FSIP2, FST, FSTL1,
FSTL3, FSTL4, FSTL5, FTCD, FTH1, FTL, FTMT, FTO, FTSJ1, FTSJ3, FUBP1, FUBP3, FUCA1, FUCA2, FUNDC1, FUNDC2, FUOM, FURIN, FUS, FUT2, FUT3, FUT4, FUT5, FUT6, FUT7,
FUT8, FUZ, FXR1, FXR2, FXYD2, FXYD3, FXYD4, FXYD5, FXYD7, FYB1, FYB2, FYCO1, FYN, FYRD1, FYTTD1, FZD1, FZD10, FZD2, FZD3, FZD4, FZD5, FZD6, FZD8, G0S2, G3BP1,
G3BP2, G5E958, G6PC1, G6PD, GAA, GAB2, GAB3, GAB4, GABARAP, GABARAPL2, GABARAPL3, GABBR1, GABBR2, GABPA, GABPB1, GABPB2, GABRA2, GABRA4, GABRA6, GABRB1, GABRB2, GABRD, GABRE, GABRG3, GABRP,
GABRQ, GABRR2, GAD2, GADD45A, GADD45B, GADD45G, GADD45GIP1, GADL1, GAK, GAL, GAL3ST1, GAL3ST4, GALE, GALK1, GALK2, GALM, GALNS, GALNT1, GALNT10, GALNT11, GALNT12, GALNT13, GALNT14, GALNT15, GALNT16,
GALNT18, GALNT2, GALNT3, GALNT5, GALNT6, GALNT7, GALNT8, GALNTL5, GALNTL6, GALP, GALR2, GALT, GANAB, GANC, GAPDH, GAPT, GAPVD1, GAR1, GAREM1, GAREM2, GARIN1B, GARIN2, GARIN3, GARIN4, GARIN5A,
GARIN5B, GARIN6, GARNL3, GARRE1, GARS1, GART, GAS1, GAS2, GAS2L2, GAS6, GAS7, GAS8-AS1, GASK1B, GATA1, GATA2, GATA3, GATA4, GATA6, GATAD1, GATAD2A, GATAD2B, GATB, GATC, GATD1, GATD3,
GATM, GBA1, GBA2, GBE1, GBF1, GBGT1, GBP1, GBP2, GBP3, GBP4, GBP5, GBP6, GBP7, GC, GCA, GCAT, GCC1, GCC2, GCDH, GCG, GCH1, GCHFR, GCK, GCKR, GCLC,
GCLM, GCM2, GCN1, GCNA, GCNT1, GCNT2, GCNT3, GCNT4, GCNT7, GCOM1, GCSAM, GCSAML, GCSH, GDA, GDAP1, GDAP1L1, GDAP2, GDE1, GDF10, GDF11, GDF15, GDF2, GDF5, GDF6, GDI1,
GDI2, GDNF, GDPD1, GDPD2, GDPD3, GEM, GEMIN2, GEMIN5, GEMIN6, GEMIN8, GEN1, GET1, GET3, GET4, GFER, GFI1, GFI1B, GFM1, GFM2, GFOD1, GFOD2, GFPT2, GFRA1, GFRA2, GFRA3,
GFRAL, GGA1, GGA2, GGA3, GGACT, GGCT, GGCX, GGH, GGN, GGNBP1, GGNBP2, GGPS1, GGT5, GGT6, GH2, GHDC, GHITM, GHSR, GID4, GID8, GIGYF1, GIGYF2, GIMAP1, GIMAP2, GIMAP4,
GIMAP5, GIMAP6, GIMAP7, GIMAP8, GIN1, GINM1, GINS1, GINS2, GINS3, GINS4, GIP, GIPC1, GIPC2, GIPC3, GIT1, GIT2, GJA1, GJA10, GJA5, GJA9, GJB1, GJB2, GJB6, GJC3, GJD2,
GJD3, GJD4, GK5, GKAP1, GLA, GLB1, GLB1L2, GLB1L3, GLCCI1, GLCE, GLDC, GLDN, GLE1, GLG1, GLI1, GLI2, GLI3, GLIPR1, GLIPR1L2, GLIPR2, GLIS1, GLIS3, GLMN, GLMP, GLO1,
GLOD4, GLOD5, GLP1R, GLP2R, GLRA1, GLRB, GLRX, GLRX2, GLRX3, GLRX5, GLS2, GLT1D1, GLT6D1, GLT8D1, GLT8D2, GLTP, GLUD1, GLUD2, GLUL, GLYATL2, GLYATL3, GLYCTK, GLYR1, GM2A, GMCL1,
GMDS, GMEB1, GMEB2, GMFB, GMFG, GMIP, GMNC, GMNN, GMPPA, GMPPB, GMPR, GMPR2, GMPS, GNA11, GNA12, GNA13, GNA14, GNA15, GNAI1, GNAI2, GNAI3, GNAL, GNAO1, GNAQ, GNAS,
GNAT2, GNB1, GNB1L, GNB2, GNB4, GNB5, GNE, GNG12, GNG2, GNG5, GNG5B, GNL1, GNL2, GNL3, GNL3L, GNLY, GNPAT, GNPDA1, GNPDA2, GNPNAT1, GNPTAB, GNPTG, GNS, GOLGA1, GOLGA2,
GOLGA3, GOLGA4, GOLGA5, GOLGA6L1, GOLGA6L2, GOLGA6L6, GOLGA7, GOLGA7B, GOLGA8N, GOLGA8O, GOLGA8Q, GOLGA8R, GOLGB1, GOLIM4, GOLM1, GOLM2, GOLPH3, GOLPH3L, GOLT1B, GON7, GOPC, GORAB, GORASP1, GORASP2, GOSR1,
GOSR2, GOT1, GOT1L1, GOT2, GP1BB, GP6, GPALPP1, GPAT3, GPAT4, GPATCH1, GPATCH11, GPATCH2, GPATCH2L, GPATCH4, GPATCH8, GPBP1, GPBP1L1, GPC1, GPC2, GPC3, GPC5, GPC6, GPCPD1, GPD1, GPD2,
GPER1, GPHN, GPI, GPKOW, GPLD1, GPM6B, GPN1, GPN3, GPNMB, GPR101, GPR107, GPR108, GPR132, GPR135, GPR137B, GPR137C, GPR139, GPR143, GPR149, GPR150, GPR152, GPR153, GPR155, GPR157, GPR158,
GPR160, GPR161, GPR17, GPR171, GPR173, GPR174, GPR176, GPR179, GPR18, GPR180, GPR183, GPR21, GPR22, GPR27, GPR3, GPR31, GPR34, GPR39, GPR4, GPR45, GPR50, GPR61, GPR62, GPR63, GPR78,
GPR82, GPR83, GPR84, GPR88, GPRASP1, GPRASP2, GPRC5A, GPRC5B, GPRC5C, GPRIN1, GPRIN2, GPRIN3, GPS1, GPSM1, GPSM2, GPT, GPT2, GPX1, GPX3, GPX4, GPX7, GPX8, GRAMD1A, GRAMD1B, GRAMD2A,
GRAMD2B, GRAMD4, GRAP, GRAP2, GRAPL, GRB10, GRB14, GRB2, GRB7, GREB1, GREB1L, GREM1, GREM2, GRHL1, GRHL2, GRHPR, GRIA1, GRIA2, GRIA3, GRID2, GRIK1, GRIK2, GRIK3, GRIN1, GRIN2C,
GRINA, GRIP1, GRIPAP1, GRK2, GRK3, GRK5, GRK6, GRK7, GRM1, GRM4, GRM5, GRM7, GRM8, GRN, GRP, GRPEL1, GRPEL2, GRSF1, GRTP1, GRWD1, GRXCR1, GSAP, GSC2, GSDMA, GSDMB,
GSDMD, GSDME, GSE1, GSG1L2, GSK3A, GSK3B, GSKIP, GSN, GSPT1, GSPT2, GSR, GSS, GSTA4, GSTCD, GSTK1, GSTM1, GSTM2, GSTM3, GSTM4, GSTM5, GSTO1, GSTO2, GSTP1, GSTZ1, GSX1,
GTF2A1, GTF2A2, GTF2B, GTF2E1, GTF2E2, GTF2F1, GTF2F2, GTF2H1, GTF2H3, GTF2H5, GTF2I, GTF2IRD1, GTF3A, GTF3C1, GTF3C2, GTF3C6, GTPBP1, GTPBP10, GTPBP2, GTPBP3, GTPBP4, GTPBP6, GTPBP8, GTSF1, GTSF1L,
GUCA1B, GUCA1C, GUCA2A, GUCY1A1, GUCY1A2, GUCY1B1, GUCY2C, GUCY2F, GUF1, GUK1, GULP1, GUSB, GYG1, GYG2, GYPA, GYPC, GYS1, GZMA, GZMB, GZMH, GZMK, GZMM, H0Y6H1, H0Y6Q5, H1-0,
H1-1, H1-10, H1-2, H1-3, H1-4, H1-5, H1-7, H1-8, H2AC1, H2AC12, H2AC14, H2AC17, H2AC19, H2AC20, H2AC21, H2AC25, H2AC6, H2AC7, H2AC8, H2AP, H2AX, H2AZ1, H2AZ2, H2BC1, H2BC11,
H2BC12, H2BC13, H2BC14, H2BC15, H2BC17, H2BC18, H2BC21, H2BC26, H2BC3, H2BC5, H2BC7, H2BC9, H2BW1, H2BW2, H3-3A, H3-3B, H3-4, H3-5, H3BLX2, H3BQZ7, H3C10, H3C15, H4C13, H4C3, H4C7,
H4C9, H6PD, H7BYR5, H7C1X1, H7C4H0, HAAO, HACD1, HACD2, HACD3, HACL1, HADH, HADHA, HADHB, HAGH, HAGHL, HAL, HAND1, HAND2, HAO1, HAO2, HAP1, HAPLN3, HAPSTR1, HARBI1, HARS1,
HARS2, HAS1, HAS3, HASPIN, HAT1, HAUS1, HAUS2, HAUS3, HAUS4, HAUS5, HAUS6, HAUS8, HAVCR2, HAX1, HBA1, HBP1, HBS1L, HCAR2, HCCS, HCFC1, HCFC1R1, HCFC2, HCK, HCLS1, HCN3,
HCRT, HCST, HDAC1, HDAC10, HDAC2, HDAC3, HDAC4, HDAC5, HDAC6, HDAC7, HDAC8, HDAC9, HDC, HDDC2, HDDC3, HDGF, HDGFL1, HDGFL2, HDGFL3, HDHD2, HDHD3, HDHD5, HDLBP, HDX, HEATR3,
HEATR4, HEATR5A, HEATR5B, HEATR9, HEBP1, HEBP2, HECA, HECTD1, HECTD2, HECTD3, HECTD4, HECW1, HECW2, HEG1, HELLS, HELQ, HELT, HELZ, HEMGN, HEMK1, HEMK2, HENMT1, HEPH, HEPN1, HERC1,
HERC2, HERC3, HERC4, HERC5, HERC6, HERPUD1, HERPUD2, HES1, HES3, HES6, HESX1, HEXA, HEXB, HEXD, HEXIM1, HEXIM2, HEY2, HFE, HFM1, HGF, HGH1, HGS, HGSNAT, HHEX, HHIP,
HHIPL1, HHLA2, HIBADH, HIBCH, HIC1, HIC2, HID1, HIF1A, HIF1AN, HIF3A, HIGD1A, HIGD1B, HIGD2A, HIGD2B, HIKESHI, HILPDA, HINFP, HINT1, HINT2, HINT3, HIP1, HIP1R, HIPK1, HIPK2, HIPK3,
HIRIP3, HIVEP1, HIVEP2, HIVEP3, HJURP, HJV, HK1, HK2, HK3, HKDC1, HLA-A, HLA-B, HLA-C, HLA-DMA, HLA-DMB, HLA-DOB, HLA-DPA1, HLA-DPB1, HLA-DQA1, HLA-DQA2, HLA-DQB1, HLA-DRA, HLA-DRB1, HLA-DRB5, HLA-E,
HLA-F, HLCS, HLX, HM13, HMBOX1, HMCES, HMG20A, HMGA1, HMGA2, HMGB1, HMGB2, HMGCL, HMGCLL1, HMGCR, HMGCS1, HMGN1, HMGN2, HMGN3, HMGN4, HMGN5, HMGXB3, HMGXB4, HMMR, HMOX1, HMOX2,
HMX1, HMX2, HMX3, HNF1B, HNF4A, HNF4G, HNMT, HNRNPA0, HNRNPA1, HNRNPA2B1, HNRNPA3, HNRNPAB, HNRNPC, HNRNPD, HNRNPDL, HNRNPF, HNRNPH1, HNRNPH2, HNRNPH3, HNRNPK, HNRNPL, HNRNPLL, HNRNPM, HNRNPR, HNRNPU,
HNRNPUL1, HNRNPUL2, HOATZ, HOGA1, HOMER1, HOMER2, HOMER3, HOMEZ, HOOK2, HOOK3, HOPX, HORMAD1, HOXA1, HOXA3, HOXA4, HOXA5, HOXA6, HOXA9, HOXB1, HOXB3, HOXB6, HOXB9, HOXC10, HOXC11, HOXC13,
HOXC5, HOXC8, HOXD12, HP1BP3, HPCA, HPCAL1, HPD, HPDL, HPF1, HPGD, HPGDS, HPN, HPRT1, HPS1, HPS3, HPS4, HPS5, HPS6, HPSE, HPSE2, HRAS, HRH4, HRK, HRNR, HROB,
HS1BP3, HS2ST1, HS3ST1, HS3ST2, HS3ST5, HS6ST2, HS6ST3, HSBP1, HSBP1L1, HSCB, HSD17B10, HSD17B11, HSD17B12, HSD17B14, HSD17B3, HSD17B4, HSD17B6, HSD17B7, HSDL2, HSDL2-AS1, HSF1, HSF4, HSFX2, HSP90AA1, HSP90AB1,
HSP90B1, HSPA12A, HSPA12B, HSPA13, HSPA14, HSPA1A, HSPA1B, HSPA2, HSPA4, HSPA4L, HSPA5, HSPA6, HSPA8, HSPA9, HSPB1, HSPB2, HSPB6, HSPB7, HSPB8, HSPBAP1, HSPBP1, HSPD1, HSPE1, HSPG2, HSPH1,
HTATIP2, HTATSF1, HTR1A, HTR1D, HTR1E, HTR1F, HTR2B, HTR2C, HTR3B, HTR4, HTR5A, HTR6, HTR7, HTRA1, HTRA2, HTRA3, HTT, HUNK, HUS1, HUWE1, HVCN1, HYAL1, HYAL4, HYCC1, HYCC2,
HYDIN, HYI, HYKK, HYLS1, HYOU1, I3L0A6, I3L0F6, I3L0H9, I3L2F9, IARS1, IARS2, IBA57, IBA57-DT, IBTK, ICA1, ICA1L, ICAM1, ICAM3, ICAM5, ICE1, ICE2, ICMT, ICOS, ICOSLG, ID1,
ID2, ID3, ID4, IDE, IDH1, IDH2, IDH3A, IDH3B, IDH3G, IDI1, IDI2, IDNK, IDO1, IDUA, IER2, IER3, IER3IP1, IER5, IFFO1, IFFO2, IFI16, IFI27, IFI30, IFI35, IFI44L,
IFI6, IFIH1, IFIT1, IFIT3, IFITM1, IFITM2, IFITM3, IFITM5, IFNAR1, IFNAR2, IFNB1, IFNE, IFNG, IFNGR1, IFNGR2, IFNK, IFNLR1, IFRD1, IFT122, IFT20, IFT22, IFT25, IFT38, IFT43, IFT46,
IFT54, IFT56, IFT57, IFT70A, IFT70B, IFT74, IFT80, IFT81, IFT88, IFTAP, IGBP1, IGDCC3, IGDCC4, IGF1R, IGF2, IGF2BP2, IGF2BP2-AS1, IGF2BP3, IGF2R, IGFALS, IGFBP3, IGFBP4, IGFBP5, IGFBP6, IGFBP7,
IGFBPL1, IGFL2, IGFLR1, IGIP, IGLON5, IGSF1, IGSF10, IGSF11, IGSF21, IGSF22, IGSF23, IGSF3, IGSF5, IGSF6, IGSF9, IGSF9B, IHH, IK, IKBIP, IKBKB, IKBKE, IKBKE-AS1, IKBKG, IKZF1, IKZF2,
IKZF3, IKZF4, IL10, IL10RA, IL10RB, IL11RA, IL12A, IL12B, IL12RB2, IL13, IL13RA1, IL15, IL15RA, IL16, IL17A, IL17B, IL17C, IL17RA, IL17RC, IL17RD, IL17RE, IL18, IL18BP, IL18R1, IL18RAP,
IL1A, IL1R1, IL1R2, IL1RAP, IL1RAPL1, IL1RAPL2, IL1RN, IL2, IL20, IL20RA, IL20RB, IL21R, IL22RA2, IL23A, IL23R, IL24, IL25, IL27, IL2RA, IL2RB, IL2RG, IL31, IL32, IL33, IL33R,
IL34, IL36A, IL36R, IL36RN, IL37, IL3RA, IL40, IL4I1, IL4R, IL5RA, IL6, IL6ST, IL7, IL7R, IL9R, ILDR1, ILDR2, ILF2, ILF3, ILK, ILKAP, ILRUN, IMMP1L, IMMP2L, IMMT
